Organism: Homo sapiens
Source: Harmonizome dataset HMDB Metabolites of Enzymes
Set type: metabolite
Association: protein-metabolite associations by manual literature curation
Measurement: association by literature curation

Genes (34):
- APOA1 (apolipoprotein A1)
- APOA4 (apolipoprotein A4)
- APOA5 (apolipoprotein A5)
- APOB (apolipoprotein B)
- APOC3 (apolipoprotein C3)
- APOE (apolipoprotein E)
- CD36 (CD36 molecule (CD36 blood group))
- CEL (carboxyl ester lipase)
- CES1 (carboxylesterase 1)
- CETP (cholesteryl ester transfer protein)
- CPT1A (carnitine palmitoyltransferase 1A)
- CPT1B (carnitine palmitoyltransferase 1B)
- CPT2 (carnitine palmitoyltransferase 2)
- DGAT1 (diacylglycerol O-acyltransferase 1)
- DGAT2 (diacylglycerol O-acyltransferase 2)
- LIPA (lipase A, lysosomal acid type)
- LIPC (lipase C, hepatic type)
- LIPE (lipase E, hormone sensitive type)
- LIPF (lipase F, gastric type)
- LIPG (lipase G, endothelial type)
- LPL (lipoprotein lipase)
- MGLL (monoglyceride lipase)
- MOGAT1 (monoacylglycerol O-acyltransferase 1)
- MOGAT2 (monoacylglycerol O-acyltransferase 2)
- MOGAT3 (monoacylglycerol O-acyltransferase 3)
- MTTP (microsomal triglyceride transfer protein)
- P4HB (prolyl 4-hydroxylase subunit beta)
- PLB1 (phospholipase B1)
- PNLIP (pancreatic lipase)
- PNLIPRP1 (pancreatic lipase related protein 1)
- PNLIPRP2 (pancreatic lipase related protein 2 (gene/pseudogene))
- PNPLA3 (patatin like domain 3, 1-acylglycerol-3-phosphate O-acyltransferase)
- PNPLA4 (patatin like domain 4, phospholipase and triacylglycerol lipase)
- SLC27A1 (solute carrier family 27 member 1)

Gene set: TG(16:1(9Z)/20:4(8Z,11Z,14Z,17Z)/18:1(11Z))
Link: http://www.hmdb.ca/metabolites/HMDB48964
